developmental coordination disorder
Mus musculus, Rat Genome Database disease ontology annotations

A specific developmental disorder that involves disordered motor skills where coordinated muscle movement is impaired.

Identifier: DOID:9923
Synonyms: developmental coordination disorders; motor skills disorder; motor skills disorders
Parent terms: is a specific developmental disorder; is a Neurodevelopmental Disorders
Evidence codes: IMP mutant phenotype; ISO sequence orthology

Genes annotated directly (14):
- Akap5 (A kinase anchor protein 5): ISO from CTD PMID:18711127
- Camkmt (calmodulin-lysine N-methyltransferase): ISO from CTD PMID:26247364
- Cln6 (ceroid-lipofuscinosis, neuronal 6): ISO from CTD PMID:23789114
- Cnr1 (cannabinoid receptor 1): ISO from CTD PMID:26460022
- Disc1 (disrupted in schizophrenia 1): ISO from CTD PMID:26754951
- Fgfr2 (fibroblast growth factor receptor 2): ISO from CTD PMID:16465081
- Ndufs4 (NADH:ubiquinone oxidoreductase core subunit S4): ISO from CTD PMID:24935635
- Ogg1 (8-oxoguanine DNA-glycosylase 1): ISO from CTD PMID:18768699
- Pafah1b1 (platelet-activating factor acetylhydrolase, isoform 1b, subunit 1): IMP PMID:10541472
- Pten (phosphatase and tensin homolog): ISO from CTD PMID:9286463
- Rptor (regulatory associated protein of MTOR, complex 1): ISO from CTD PMID:32773031
- Shank1 (SH3 and multiple ankyrin repeat domains 1): ISO from CTD PMID:20868654
- Sod1 (superoxide dismutase 1, soluble): ISO from CTD PMID:29434186
- Sqstm1 (sequestosome 1): ISO from CTD PMID:32773031
